CONGO RED FREE ACID
Homo sapiens, Probes & Drugs

Targets (14):
- APP (amyloid beta precursor protein): biochemical pActivity 5.63
- RECQL (RecQ like helicase): biochemical pActivity 5.0
- HPGD (15-hydroxyprostaglandin dehydrogenase): biochemical pActivity 4.8
- FTL (ferritin light chain): biochemical pActivity 4.55
- THRB (thyroid hormone receptor beta): biochemical pActivity 4.9
- RORC (RAR related orphan receptor C): biochemical pActivity 4.85
- MEN1 (menin 1): biochemical pActivity 4.5
- BLM (BLM RecQ like helicase): biochemical pActivity 4.95
- ALDH1A1 (aldehyde dehydrogenase 1 family member A1): biochemical pActivity 4.6
- FFP: biochemical pActivity 4.4
- SNCA (synuclein alpha): biochemical pActivity 6.37
- ALOX12 (arachidonate 12-lipoxygenase, 12S type): biochemical pActivity 5.45
- KMT2A (lysine methyltransferase 2A): biochemical pActivity 4.5
- MAPT (microtubule associated protein tau): biochemical pActivity 6.24
